Kinase: RET (ret proto-oncogene)
Organism: Homo sapiens
Source: PTMsigDB
Category: kinase substrate sites from in vitro kinase-to-phosphosite screens

Substrates and sites (93):
- BAIAP2 (BAR/IMD domain containing adaptor protein 2): Y164
- SNRNP70 (small nuclear ribonucleoprotein U1 subunit 70): Y146
- CFAP298 (cilia and flagella associated protein 298): Y264
- DSG2 (desmoglein 2): Y968
- FASN (fatty acid synthase): Y2454
- NONO (non-POU domain containing octamer binding): Y176
- KRI1 (KRI1 homolog): Y227
- CCDC124 (coiled-coil domain containing 124): Y38
- UPF3B (UPF3B regulator of nonsense mediated mRNA decay): Y117
- CLTC (clathrin heavy chain): Y1477
- PPP2R5D (protein phosphatase 2 regulatory subunit B'delta): Y548
- MCM5 (minichromosome maintenance complex component 5): Y248
- RPL9 (ribosomal protein L9): Y180
- FLNA (filamin A): Y2371
- H2BC13 (H2B clustered histone 13): Y38
- LRPAP1 (LDL receptor related protein associated protein 1): Y246
- SNAP29 (synaptosome associated protein 29): Y44
- UPF1 (UPF1 RNA helicase and ATPase): Y1107
- CHERP (calcium homeostasis endoplasmic reticulum protein): Y903
- TXNRD1 (thioredoxin reductase 1): Y163
- PSMB5 (proteasome 20S subunit beta 5): Y125; Y133
- LMNA (lamin A/C): Y211
- SRSF2 (serine and arginine rich splicing factor 2): Y3
- PSMC5 (proteasome 26S subunit, ATPase 5): Y113
- CCT5 (chaperonin containing TCP1 subunit 5): Y274
- HSPE1 (heat shock protein family E (Hsp10) member 1): Y76
- OTUD4 (OTU deubiquitinase 4): Y373
- PPFIBP1 (PPFIB scaffold protein 1): Y798
- HDLBP (high density lipoprotein binding protein): Y40
- SRRM2 (serine/arginine repetitive matrix 2): Y2693
- RPL7 (ribosomal protein L7): Y139
- CLINT1 (clathrin interactor 1): Y293
- EEF2 (eukaryotic translation elongation factor 2): Y671
- ATIC (5-aminoimidazole-4-carboxamide ribonucleotide formyltransferase/IMP cyclohydrolase): Y289; Y292
- H2BC21 (H2B clustered histone 21): Y38
- YTHDF2 (YTH N6-methyladenosine RNA binding protein F2): Y37
- ADD3 (adducin 3): Y35; Y389
- PGAM1 (phosphoglycerate mutase 1): Y92
- CNOT1 (CCR4-NOT transcription complex subunit 1): Y1535; Y1543
- RPLP0 (ribosomal protein lateral stalk subunit P0): Y24
- MYH9 (myosin heavy chain 9): Y151; Y190; Y193
- PSMC1 (proteasome 26S subunit, ATPase 1): Y439
- SF3B2 (splicing factor 3b subunit 2): Y371
- RPL27 (ribosomal protein L27): Y49
- PXN (paxillin): Y88
- EGFR (epidermal growth factor receptor): Y1172
- AMPD2 (adenosine monophosphate deaminase 2): Y116
- EHBP1 (EH domain binding protein 1): Y550
- SMC3 (structural maintenance of chromosomes 3): Y228
- OPTN (optineurin): Y476
- FNBP1L (formin binding protein 1 like): Y291
- FDFT1 (farnesyl-diphosphate farnesyltransferase 1): Y177
- P0DN76: Y4
- NUCLEOLIN (nucleolin multifunctional protein): Y462
- ACTN1 (actinin alpha 1): Y12
- PAK2 (p21 (RAC1) activated kinase 2): Y139
- PRRC2C (proline rich coiled-coil 2C): Y164
- NMT1 (N-myristoyltransferase 1): Y37
- RET (ret proto-oncogene): Y1062; Y687
- RBM4 (RNA binding motif protein 4): Y37
- PAF1 (PAF1 component of Paf1/RNA polymerase II complex): Y136
- FLNB (filamin B): Y146; Y150
- HNRNPA2B1 (heterogeneous nuclear ribonucleoprotein A2/B1): Y131
- RIPK1 (receptor interacting serine/threonine kinase 1): Y341
- AFDN (afadin, adherens junction formation factor): Y1497
- RPAP3 (RNA polymerase II associated protein 3): Y90
- SRSF9 (serine and arginine rich splicing factor 9): Y214
- NAXE (NAD(P)HX epimerase): Y152
- EIF3C (eukaryotic translation initiation factor 3 subunit C): Y884; Y148
- CAND1 (cullin associated and neddylation dissociated 1): Y6
- FHL1 (four and a half LIM domains 1): Y117
- ADA (adenosine deaminase): Y249
- ARHGEF12 (Rho guanine nucleotide exchange factor 12): Y1213
- SDC1 (syndecan 1): Y309
- RPL13A (ribosomal protein L13a): Y71
- RHOA (ras homolog family member A): Y34
- PABPC4 (poly(A) binding protein cytoplasmic 4): Y382
- CDC5L (cell division cycle 5 like): Y511; Y459
- ACP1 (acid phosphatase 1): Y132; Y143
- GYG1 (glycogenin 1): Y315
- HSP90AB1 (heat shock protein 90 alpha family class B member 1): Y484
- SH2D4A (SH2 domain containing 4A): Y131
- TJP1 (tight junction protein 1): Y1275
- CTNND1 (catenin delta 1): Y257; Y334; Y335
- ANXA2 (annexin A2): Y316
- USO1 (USO1 vesicle transport factor): Y655
- DYNC1LI2 (dynein cytoplasmic 1 light intermediate chain 2): Y107
- CORO1C (coronin 1C): Y301
- UQCC2 (ubiquinol-cytochrome c reductase complex assembly factor 2): Y30
- ERI1 (exoribonuclease 1): Y66
- HMGB1 (high mobility group box 1): Y16
- GTPBP4 (GTP binding protein 4): Y423
- HNRNPU (heterogeneous nuclear ribonucleoprotein U): Y783
